PMC10604999__F1
Homo sapiens, Harmonizome dataset PFOCR Pathway Figure Associations 2024

Scheme illustrating the main hippocampal mechanisms observed in the diabetes-related depression (Pathway Figure Optical Character Recognition, )

Study: PMC10604999
Link: https://pfocr.wikipathways.org/figures/PMC10604999__F1.html
Set type: pathway
Association: protein-pathway associations extracted from figures in published literature
Measurement: association by literature curation

Genes (7):
BDNF TLR4 CA1 GC BAX MYD88 BAD
